regulation of peptidyl-serine phosphorylation
Mus musculus, Gene Ontology annotations

Any process that modulates the frequency, rate or extent of the phosphorylation of peptidyl-serine.

Identifier: GO:0033135
Parent terms: is a regulation of protein phosphorylation
Regulates: regulates peptidyl-serine phosphorylation
Child terms with annotated genes: negative regulation of peptidyl-serine phosphorylation (15); positive regulation of peptidyl-serine phosphorylation (43); regulation of peptidyl-serine phosphorylation of STAT protein (4)
Aspect: biological process
Evidence codes: IDA direct assay; IMP mutant phenotype; ISO sequence orthology

Genes annotated directly (4):
- Nsd1 (nuclear receptor-binding SET-domain protein 1): acts upstream of or within, ISO PMID:20837538
- Prkaa1 (protein kinase, AMP-activated, alpha 1 catalytic subunit): acts upstream of or within, IMP PMID:23926128
- Rictor (RPTOR independent companion of MTOR, complex 2): acts upstream of or within, IMP PMID:24740015
- Sptbn4 (spectrin beta, non-erythrocytic 4): acts upstream of or within, IDA (regulates peptidyl-serine phosphorylation) PMID:20877009

Further genes annotated to more specific terms (58):
Pdcd10, Egfr, Bax, Angpt1, Bcar3, Braf, Araf, Hgf, Mapkap1, Arrb2, Lif, Rassf2, Pten, Gsk3a, Crebl2, Ip6k2, Prkd1, Bcl2, Ntrk2, Spry2, Raf1, Irgm2, Isl1, Il6, Dmtn,
Ogt, Gadd45a, Il11, Osm, Inpp5j, Cnot9, Paqr3, Irgm1, Trim6, Smyd3, Epm2a, Bag4, Tek, Grk2, Akt1, Wnt5a, Igtp, Cnksr3, Met, Bdnf, Agt, Stox1, Pak1, Mad2l2, Inpp5k,
Bdkrb2, Ercc6, Ret, Ifng, Ucn, Phip, Stk4, Bak1
